Disease: hypermanganesemia with dystonia 1
Species: Mus musculus
Database: Alliance of Genome Resources disease annotations
Description: A hypermanganesemia with dystonia that is characterized by increased serum manganese, motor neurodegeneration with extrapyramidal features, polycythemia, and hepatic dysfunction and has material basis in homozygous mutation in the SLC30A10 gene on chromosome 1q41.
Identifier: DOID:0080536
Synonyms: dystonia-parkinsonism, hypermanganesemia, polycythemia, and chronic liver disease; Hepatic Cirrhosis, Dystonia, Polycythaemia, and Hypermanganesaemia; Hepatic Cirrhosis, Dystonia, Polycythemia, and Hypermanganesemia; HMDPC; HMNDYT1; Hypermanganesemia with Dystonia, Polycythemia and Cirrhosis
Parent terms: is a hypermanganesemia with dystonia; is a liver cirrhosis; is a polycythemia
Evidence codes: IEA electronic annotation

Associated genes (1):
- Slc30a10 (solute carrier family 30, member 10): implicated via orthology, IEA based on SLC30A10 (Hsa)
